Organism: Caenorhabditis elegans
Source: WormEnrichr library Coexpression Predicted GO Cellular Component 2018
Set type: genes predicted for the term from their co-expression with genes already linked to it

Genes (23):
- scc-1 (Sister chromatid cohesion protein 1)
- smc-4 (Structural maintenance of chromosomes protein 4)
- hcp-4 (HoloCentric chromosome binding Protein)
- mes-4 (Histone-lysine N-methyltransferase mes-4)
- tim-1 (Protein timeless homolog)
- hcp-1 (HoloCentric chromosome binding Protein)
- npp-10 (Nuclear pore complex protein Nup98)
- efl-1 (E2F/DP family winged-helix DNA-binding domain-containing protein)
- isw-1 (Chromatin-remodeling complex ATPase chain isw-1)
- hcp-6 (Condensin-2 complex subunit hcp-6)
- gon-4 (GON-4-like protein)
- cyk-4 (Rac GTPase-activating protein 1)
- mcm-4 (DNA replication licensing factor mcm-4)
- hsr-9 (Protein hsr-9)
- lex-1 (Tat-binding homolog 7)
- ani-1 (Anillin-like protein 1)
- zen-4 (Kinesin-like protein)
- plk-1 (Serine/threonine-protein kinase plk-1)
- mcm-3 (DNA replication licensing factor MCM3)
- pold-1 (DNA polymerase delta catalytic subunit)
- nasp-2 (Tetratricopeptide SHNi-TPR domain-containing protein)
- icp-1 (Inner centromere protein ARK-binding domain-containing protein)
- pole-1 (DNA polymerase epsilon catalytic subunit)

Gene set: nuclear chromosome part (GO:0044454)
